Organism: Homo sapiens
Source: Enrichr library PFOCR Pathways 2023
Set type: genes read from a pathway figure of a published paper
Resource: https://pfocr.wikipathways.org/

Genes (9):
- SRF (serum response factor)
- G6PDX
- HDAC1 (histone deacetylase 1)
- PAX7 (paired box 7)
- YY1 (YY1 transcription factor)
- ELN (elastin)
- HDAC4 (histone deacetylase 4)
- POLA1 (DNA polymerase alpha 1, catalytic subunit)
- G6PD (glucose-6-phosphate dehydrogenase)

Gene set: PMC3268617 F2
Study: PMC3268617
